Organism: Homo sapiens
Source: Enrichr library DepMap WG CRISPR Screens Broad CellLines 2019
Set type: genes whose CRISPR knockout reduces the fitness of a cancer cell line
Resource: https://depmap.org/

Genes (342):
ABCB10, ACLY, ACOT12, ADAT3, ADSS2, AHCYL1, ALG6, AMD1, ANKRD11, ARSA, ATIC, ATP5F1A, ATP5MG, BAIAP3, BCCIP, BRMS1, BRPF1, BTAF1, C19orf25, C4A, C6orf15, CA4, CA5A, CABP4, CAD,
CBFB, CCDC12, CCDC30, CCDC43, CCNC, CCND3, CCZ1B, CD101, CDK4, CENPP, CEP152, CHKA, CHTF18, CIT, CLK2, CNP, CNPY2, COG6, COG7, COP1, COX10, COX11, COX19, COX4I1, CPAMD8,
CSDE1, CSH2, CTAGE9, CTNNB1, CTSF, CTU1, CYP4F11, DCAF4, DCPS, DDA1, DDRGK1, DDX28, DDX39B, DET1, DHRS3, DHX35, DIPK1A, DLST, DPH5, DPPA5, DPY30, DSCC1, EAF1, EFHC1, EHMT1,
ELMO2, ELOA, ELP4, EMC2, EPC2, EXOC2, EXTL1, FASN, FCGR1BP, FECH, FIG4, FLII, FOSL1, FOXL2, FPGS, FTH1, FURIN, FZD5, GADD45GIP1, GART, GATAD2A, GATC, GFPT1, GGT1, GNAQ,
GNPNAT1, GNRH2, GOLGA6B, GOLGA6L10, GPAT2, GPATCH1, GPHRA, GTF2H2, GTF2I, GTF3C3, H3-5, HCRTR1, HNF1B, HNRNPCL1, HSPA13, IBA57, ICMT, IDH3A, IER3, IGF1R, IGSF3, IP6K3, IPO5, IRS2, ITGAV,
JUNB, KCNC4, KCTD10, KHDRBS1, KIAA1143, KIF20A, KLF5, KMT5A, KRAS, KRT6A, KRTAP10-1, KRTAP4-3, KRTAP4-7, LAMTOR1, LCMT1, LEMD2, LIMD1, LINC02875, LRRC37A2, LSM10, LST1, LTBP3, LUC7L2, MAEA, MAFF,
MAP1LC3B, MAPK6, MAPKAP1, MAST3, MEAF6, MED13, MED23, MED24, MED25, MED27, MEX3A, MGAT1, MIMS1, MLH1, MRPL22, MRPL23, MRPL24, MRPL46, MRPS15, MRPS28, MSRB1, MT1H, MTERF4, MTHFD1, MXRA7,
MYB, MYL3, MYT1L, NAMPT, NAPRT, NDUFA10, NDUFAF6, NDUFS8, NF2, NFE2L3, NGF, NIPAL2, NIPBL, NISCH, NPIPB6, NSMCE4A, NSMF, NSUN4, NXT1, OGDH, OLIG3, OPA1, OR2A4, OR6C6, OR8A1,
OVOL2, P4HTM, PAGR1, PAICS, PAXIP1, PCED1B, PCNX3, PCSK9, PDCD6IP, PEX1, PFAS, PFKFB4, PGM3, PI4KB, PIAS1, PIGV, PIK3CA, PLEC, PLEKHN1, PLPPR2, PMM2, POLE3, POLE4, POLR1G, PPCDC,
PRAMEF17, PRAMEF5, PRKAR2A, PRODH, PRSS50, PSPC1, PTCD1, PTCH2, PTDSS1, PTMA, PTP4A2, RAB10, RAB7A, RAC3, RAF1, RBM15, RBM34, RELA, RFFL, RFK, RGPD2, RHOA, RNASEH2A, RNASEH2B, RPE65,
RPIA, RPL13A, RPUSD4, RRAGA, RXRA, SAP130, SCO1, SCPEP1, SDF2L1, SENP1, SEPTIN9, SHARPIN, SHLD1, SHOC2, SIVA1, SLBP, SLC25A19, SLC2A1, SLC35E2A, SLC38A2, SLC3A2, SMARCA5, SMPD1, SMPD3, SMUG1,
SNRPB2, SOCS3, SOX9, SPNS1, SSB, SSH2, ST13, STT3A, STT3B, SUCO, TADA1, TADA2B, TAF12, TAF1A, TAF5L, TAF6L, TCF7L2, TCIRG1, TEAD3, TEKT2, TEPSIN, TFAP4, TIGD1, TIPRL, TMED10,
TMEM208, TMEM230, TMEM240, TMEM69, TMEM80, TRAF2, TRAK1, TRIM49C, TRIR, TRMT1, TRMT10C, TRMT6, TSC22D2, TUBA4A, TUSC2, TVP23C, UAP1, UBE2J2, UBIAD1, UFSP2, UGP2, UMPS, UPF3A, USE1, USP17L5,
USP19, UXS1, VPS16, VPS4A, VPS54, WDR48, WDR83, WIZ, YPEL1, YWHAZ, ZBTB7A, ZNF133, ZNF335, ZNF469, ZNF593, ZNF696, ZZZ3

Set: SUIT-2
